# H3K9me3 Neurosphere Cultured Cells Cortex Derived

Organism: Homo sapiens
Source: Enrichr library Epigenomics Roadmap HM ChIP-seq
Set type: genes marked by a histone modification in a cell type, from ChIP-seq
Resource: http://www.roadmapepigenomics.org/

Genes (270):
PRR23A, FAM90A22, FAM90A7, KRTAP10-5, PIM2, ARHGAP6, PABPC3, MED12, PHKA1, KRTAP7-1, SSX7, PRSS38, HDAC6, ZMYM3, TEX11, PRR23B, CBR1, SSX2, POU3F4, FAM50A, SSX6P, FAM90A12, MAGEE1, NLRP5, FAM47DP,
PRPS2, EIF4E, KRTAP10-1, PTTG1, HLX, NUDT10, MKRN3, MOV10L1, MBNL3, TC2N, PCDHB3, FAM90A13, ATF7IP2, PON3, TNFRSF10C, RBM10, FAM90A5, FAM90A18, GPC3, SPESP1, NUP62CL, OR10H4, FAM90A10, ACOT9, SLC25A14,
GPR50, KRTAP10-12, TMSB4X, NEUROD1, SH3KBP1, FAM90A8, FAM90A17, CDC27, SLITRK2, OTUD6A, FGF13, ZNF486, WDR13, SLC16A2, DCAF4L1, ZNF506, FTMT, ZNF679, TMEM45B, ZBTB33, SSX3, FERD3L, SNORD61, FAM47C, DCAF8L2,
MSL3B, NKRF, ARHGAP39, THNSL2, GABRE, ZNF275, CYP17A1, NR0B1, COL4A4, TSR2, FAM90A26, FAM90A16, RBM3, FAM3A, HSP90AB3P, ZNF383, NKAPL, SSX1, KLHL15, HOXD10, PDZD4, ELOVL2, HOXD3, IL1RAPL2, PHKA2,
COX7B, TAB3, FAM199X, ELF4, SSX2B, NDN, PDK3, PCDH19, DGKK, CADPS, BAAT, DMRT2, FAM90A24, MIR127, NUDT11, MAGEL2, PTCHD1, RIMBP2, OR2AT4, KRTAP10-9, LONRF3, HOXB6, DIO3, ATG4A, KRTAP10-11,
NUDT13, FTX, WDR44, WNK3, PRR23C, CDR1, DACH2, MIR615, PRLHR, CD99L2, FAM90A2P, GPRASP2, MSL3, PASD1, TKTL1, TSC22D3, MAP7D2, HSP90AB1, SSX9P, YY2, GPR101, FAM90A9, FAM90A15, ZNF280B, MIR124-2,
ZIC3, PTTG2, NDUFA1, PIGA, ZXDB, DDI1, ANPEP, SSX4B, OR10H3, OR2L13, TNFRSF10B, DCAF4, FSIP2, COL4A3, ZPBP2, GPC4, UBQLN2, ELFN1, DKC1, ZXDA, PTTG3P, ARMCX5-GPRASP2, ART1, APOOL, SYN1,
RNF113A, FAM90A27P, RAD21, HSPA2, OR2Z1, MIR433, TNFRSF10A, KRTAP10-10, SSX4, FHL1, LAS1L, MTMR1, RP2, ZNF722, CXCR3, FAM47A, TMPRSS12, VGLL2, KRTAP10-8, PLXNB3, DCAF4L2, KRTAP10-2, DEFB124, RPS6KA3, SMARCA1,
THOC2, PABPC1, KCND1, ZNF735, FRMD8, SSX8P, CBLN1, HTR2C, SNX16, ARHGAP8, HDGFL1, KRTAP10-4, USP51, TNFRSF10D, RAB37, ALG13, FAM90A1, SLFN12L, FAM47B, FAM90A14, STAG2, LRG1, LANCL3, FAM90A23, TUBAL3,
GNL3L, TFDP1, DCAF12L1, SLFN12, DCAF8L1, AFF2, MAP3K15, FRMD8P1, INMT, TARM1, PSMD10, DCAF12L2, TFDP3, SP5, ADAM20, TBX3, NXT2, SSX5, EFNB1, SLC25A5, TMEM47, KRTAP10-3, NRK, LYPD5, KRTAP10-6,
RNF130, NKAP, CDYL2, MEG3, ZNF449, FAM90A19, SLC45A2, CHST7, XKR4, HPRT1, GABRQ, POM121L2, LHX8, HCN1, KLHL34, TBC1D8B, NKX6-1, L1TD1, FAM90A20, AMOT
